response to ammonium ion
Dictyostelium discoideum, Gene Ontology annotations

Any process that results in a change in state or activity of a cell or an organism (in terms of movement, secretion, enzyme production, gene expression, etc.) as a result of an ammonium stimulus.

Identifier: GO:0060359
Synonyms: response to ammonia
Parent terms: is a response to nitrogen compound
Child terms with annotated genes: cellular response to ammonium ion (1)
Aspect: biological process
Evidence codes: IDA direct assay; IMP mutant phenotype

Genes annotated directly (5):
- acaA (adenylate cyclase): acts upstream of or within, IDA PMID:41406008
- glpD (glycogen phosphorylase 2): involved in, IDA PMID:230281
- cpnA (copine A): acts upstream of or within, IMP PMID:21950343
- dhkC (HisK family protein kinase): acts upstream of or within, IMP PMID:9808785
- DDB_G0275179 (adenosine deaminase-related growth factor): acts upstream of or within, IDA PMID:41406008
